glutamatergic synapse
Macaca mulatta, Gene Ontology annotations

A synapse that uses glutamate as a neurotransmitter.

Identifier: GO:0098978
Parent terms: is a synapse
Child terms with annotated genes: asymmetric, glutamatergic, excitatory synapse (10)
Aspect: cellular component
Evidence codes: EXP inferred from experiment; IBA biological aspect of ancestor; IDA direct assay; IEA electronic annotation

Genes annotated directly (15):
- CHRM2 (cholinergic receptor muscarinic 2): is active in, IDA (part of cerebral cortex) PMID:8389473
- PRRT1 (proline rich transmembrane protein 1): is active in, IEA; IBA
- KCNQ2 (potassium voltage-gated channel subfamily Q member 2): is active in, IDA (part of cerebral cortex) PMID:32197063
- GRIK1 (glutamate ionotropic receptor kainate type subunit 1): is active in, EXP (part of retina) PMID:24872565; IDA (part of retina) PMID:24872565
- CHRM1 (cholinergic receptor muscarinic 1): is active in, IDA (part of cerebral cortex) PMID:32197063
- ARHGEF2 (Rho/Rac guanine nucleotide exchange factor 2): is active in, IDA (part of neocortex) PMID:18399541
- KCNQ3 (potassium voltage-gated channel subfamily Q member 3): is active in, IDA (part of cerebral cortex) PMID:32197063
- CHRNA7 (cholinergic receptor nicotinic alpha 7 subunit): is active in, EXP (part of neocortex) PMID:23818597; IDA (part of neocortex) PMID:23818597
- PRSS12 (serine protease 12): is active in, IBA; IEA | located in, IEA
- PSEN1 (presenilin 1): is active in, IDA (part of brain) PMID:9045726; IEA
- TAMALIN (trafficking regulator and scaffold protein tamalin): is active in, IEA; IBA | located in, IEA
- GPER1 (G protein-coupled estrogen receptor 1): is active in, IDA (part of neocortex) PMID:26941383
- SH3GL2 (SH3 domain containing GRB2 like 2, endophilin A1): is active in, IEA; IBA
- KCNQ5 (potassium voltage-gated channel subfamily Q member 5): is active in, IDA (part of cerebral cortex) PMID:32197063
- GABBR1 (gamma-aminobutyric acid type B receptor subunit 1): is active in, IDA (part of globus pallidus) PMID:15749345

Genes annotated directly: is active in, IEA (300):
A0A1D5Q2R6, ABHD6, ABLIM3, ACAN, ACTB, ACTN1, ADAM10, ADAM23, ADCY1, AGAP2, AGO2, AKAP9, AKT1, ALS2, ANO1, ANP32E, AP2A1, AP2B1, AP3D1, AP3M2, APOE, APPL1, ARHGAP22, ARHGAP39, ARHGAP44,
ARHGEF15, ARPC5L, ARRB2, ATAD1, ATG16L1, ATG5, ATP2B1, BCAN, BDNF, BRAF, BRINP1, BTBD9, C1QL2, C1QL3, CACNA1A, CACNB4, CACNG2, CACNG3, CACNG5, CACNG7, CADM1, CALB1, CAMKV, CAP1, CARMIL3,
CASP3, CASR, CBLN2, CBLN4, CDC42, CDH11, CDH6, CDH8, CDKL5, CLCN3, CLSTN2, CLTC, CNIH3, CNNM2, CNR1, CNRIP1, CNTN1, CNTNAP1, CORO1A, CORO1B, CPLX1, CPNE4, CPSF2, CPT1C, CRELD1,
CRHR1, CRTAC1, CSPG5, CTBP2, CTNNB1, CUL3, DACT1, DCX, DGCR8, DGKE, DGKQ, DISC1, DIXDC1, DLG1, DLG2, DLG5, DOCK10, DPYSL5, DRD4, DROSHA, DSTN, DVL1, DVL3, DYNLL2, EEA1,
EFR3A, EGLN1, EIF4E, ELAVL1, ELMO1, EPHA4, EPHA7, EPHB1, EPHB2, ERBB4, FABP5, FBXL20, FBXO2, FBXO45, FGF22, FILIP1, FLRT2, FLRT3, FXR1, FZD3, FZD4, GABRR1, GIPC1, GNAO1, GPC4,
GRID1, GRID2, GRID2IP, GRIK2, GRIK3, GRIN2A, GRIN2C, GRIN3A, GRM1, GRM2, GRM3, GRM7, GSK3B, GUCY1A1, HCN1, HIP1, HOMER1, HOMER2, HRAS, HTR4, ICAM5, IGF1, IL1RAP, ITGA3, ITGB3,
KCND2, KIF3B, KIFAP3, KPNA1, LGI1, LIMK1, LIN7C, LPAR2, LRRK2, LRRTM3, MAP1B, MAPK3, MARK1, MIB1, MLF2, MOB4, MPP2, MYH10, MYO6, NAE1, NAPA, NAPB, NBEA, NCDN, NEURL1,
NGEF, NLGN1, NLGN4X, NOTCH1, NPTX1, NPTX2, NPTXR, NRG1, NRN1, NTN1, NTNG1, NTNG2, NUMB, NXPH1, OGT, OPHN1, PAFAH1B1, PAK2, PCDH17, PDE10A, PFN1, PGRMC2, PHF24, PI4K2A, PIAS1,
PIK3C3, PIP5K1C, PLAT, PLCB1, PLCB4, PLEKHA5, PLPPR4, PLXNA1, PLXND1, PPFIA3, PPFIA4, PPM1H, PPP2R1B, PPP2R2A, PPP3CB, PPP3R1, PRAF2, PRICKLE1, PRKACA, PRKAR1A, PRKAR1B, PRKAR2B, PRRT2, PRUNE2, PTK2B,
PTPRS, RAB11A, RAB17, RAB4A, RABEP1, RAC1, RAC3, RAP1A, RAP1B, RASGRF2, RELA, RGS14, RGS7, RGS7BP, RGS9, RHOA, RHOG, RPL22, RPS6KB1, RTN4, RTN4R, S1PR2, SACM1L, SEMA3F, SEMA4B,
SEMA4C, SHANK1, SHANK3, SHISA6, SHISA7, SHISA9, SLC17A5, SLC17A8, SLC1A2, SLC1A6, SLC30A3, SLC9A6, SNAP25, SNAP47, SNX27, SNX6, SORCS3, SPARCL1, SPTB, SPTBN2, SRCIN1, STX3, SV2A, SYN3, SYNGAP1,
SYT1, SYT17, TAFA4, THY1, TMEM108, TNR, TRIM72, TRIO, TSPOAP1, UBE3A, UBE3B, USP14, VANGL2, VPS18, VPS26B, WASF3, WASL, WDR1, WNT3A, WNT5A, WNT7A, YWHAZ, ZDHHC17, ZDHHC5, ZDHHC8

Genes annotated directly: is active in, IBA; IEA (32):
ACTBL2, ADGRA1, ASIC1, BCR, BSN, C1QB, C1QC, CADPS2, CALY, CASKIN1, CBLN1, CNKSR2, CSMD2, CTTNBP2, DGKI, DLGAP2, DLGAP3, DLGAP4, DRD2, EFNB3, LRFN4, LRFN5, LRRC4C, NDST1, NRP2,
NSG1, PTPRO, SLITRK2, SLITRK4, SRGAP2, TENM4, TRAF6

Genes annotated directly: is active in, IBA (33):
SEMA3A, ADGRL3, DBN1, ARHGAP33, LRRC4, EFNB2, SH3GL3, DLGAP1, EFNB1, LINGO3, CTTN, SIPA1L2, SH3GL1, ANKS1B, LRRC4B, ARHGAP32, TENM3, ABR, PCDH9, CADPS, NOS1AP, TENM2, UBE2D4, PCLO, INPP4A,
DGKZ, C6H5orf47, RIMBP2, TANC1, TENM1, PCDH7, LRFN1, GRIPAP1

Genes annotated directly: located in, IEA | is active in, IEA (7):
- ATP2B2 (ATPase plasma membrane Ca2+ transporting 2)
- ATP2B3 (ATPase plasma membrane Ca2+ transporting 3)
- EPS8 (EGFR pathway substrate 8, signaling adaptor)
- GSG1L (GSG1 like)
- NEDD4 (NEDD4 E3 ubiquitin protein ligase)
- PIN1 (peptidylprolyl cis/trans isomerase, NIMA-interacting 1)
- PTPRD (protein tyrosine phosphatase receptor type D)

Genes annotated directly: is active in, IEA | located in, IEA (5):
IL1RAPL1, IL1RAPL2, NETO1, NETO2, NRG3

Genes annotated directly: located in, IEA (6):
- ABTB3 (ankyrin repeat and BTB domain containing 3)
- DLG4 (discs large MAGUK scaffold protein 4)
- GRIN2B (glutamate ionotropic receptor NMDA type subunit 2B)
- SLC4A8 (solute carrier family 4 member 8)
- STX4 (syntaxin 4)
- SYN2 (synapsin II)

Further genes annotated to more specific terms (6):
PLXNC1, MGLL, C1QL1, GRN, PLXNA4, SORT1
